FGFR3 (fibroblast growth factor receptor 3)
Homo sapiens, KEA3, Cheng.PPI library

Content: binding partners compiled by Cheng and colleagues

Interacting proteins (39):
- BORA (BORA aurora kinase A activator)
- HNRNPL (heterogeneous nuclear ribonucleoprotein L)
- RPL8 (ribosomal protein L8)
- FGF6 (fibroblast growth factor 6)
- FGF8 (fibroblast growth factor 8)
- GTF3C1 (general transcription factor IIIC subunit 1)
- ATF3 (activating transcription factor 3)
- GRB2 (growth factor receptor bound protein 2)
- ARAP1 (ArfGAP with RhoGAP domain, ankyrin repeat and PH domain 1)
- SH2B1 (SH2B adaptor protein 1)
- GUSBP1 (GUSB pseudogene 1)
- RNF130 (ring finger protein 130)
- FGF7 (fibroblast growth factor 7)
- NDUFS6 (NADH:ubiquinone oxidoreductase subunit S6)
- FGF3 (fibroblast growth factor 3)
- FGF4 (fibroblast growth factor 4)
- KRT8 (keratin 8)
- CCDC17 (coiled-coil domain containing 17)
- FGF1 (fibroblast growth factor 1)
- SLC25A6 (solute carrier family 25 member 6)
- GPSM3 (G protein signaling modulator 3)
- CTSK (cathepsin K)
- SMG7 (SMG7 nonsense mediated mRNA decay factor)
- FGF9 (fibroblast growth factor 9)
- EPHA4 (EPH receptor A4)
- CEP126 (centrosomal protein 126)
- FGF5 (fibroblast growth factor 5)
- POLA2 (DNA polymerase alpha 2, accessory subunit)
- C6orf47 (chromosome 6 open reading frame 47)
- STAT1 (signal transducer and activator of transcription 1)
- FGF18 (fibroblast growth factor 18)
- FGF17 (fibroblast growth factor 17)
- STAT3 (signal transducer and activator of transcription 3)
- PTK2B (protein tyrosine kinase 2 beta)
- RADIL (Rap associating with DIL domain)
- CHGB (chromogranin B)
- FGF2 (fibroblast growth factor 2)
- FGF23 (fibroblast growth factor 23)
- HBZ (hemoglobin subunit zeta)
